Organism: Mus musculus
Source: miEAA, GO Annotations mature

microRNAs (2):
mmu-miR-133a-3p mmu-miR-133b-3p

microRNA set: negative regulation of ERK1 and ERK2 cascade (GO:0070373)
